Organism: Bos taurus
Source: Gene Ontology annotations
Aspect: biological process
Evidence codes: ISS sequence or structural similarity

Genes annotated directly (1):
- DYNLT2B (dynein light chain Tctex-type 2B): involved in, ISS

Further genes annotated to more specific terms (1):
- GRK2 (G protein-coupled receptor kinase 2)

GO term: regulation of intraciliary retrograde transport
Any process that modulates the frequency, rate or extent of intraciliary retrograde transport.
Identifier: GO:1905799
Synonyms: regulation of intraflagellar retrograde transport
Parent terms: is a regulation of intracellular transport; is a regulation of microtubule-based movement
Regulates: regulates intraciliary retrograde transport
Child terms with annotated genes: positive regulation of intraciliary retrograde transport (1)
